Gene list: mouth disease
Species: Homo sapiens
Database: Harmonizome dataset DISEASES Experimental Gene-Disease Association Evidence Scores
Description: A gastrointestinal system disease that is located_in the mouth. (Human Disease Ontology, DOID_403)
Set type: disease
Association: gene-disease associations by integrating evidence from experimental studies
Measurement: genetic association by data aggregation from genome-wide association and other genetic association studies

Genes (56):
- ZNF429 (zinc finger protein 429)
- GLT6D1 (glycosyltransferase 6 domain containing 1)
- LYZL2 (lysozyme like 2)
- AJAP1 (adherens junctions associated protein 1)
- ABCG2 (ATP binding cassette subfamily G member 2 (JR blood group))
- RPS6KA2 (ribosomal protein S6 kinase A2)
- TRIB2 (tribbles pseudokinase 2)
- EDNRA (endothelin receptor type A)
- CDKN3 (cyclin dependent kinase inhibitor 3)
- ADAMTS3 (ADAM metallopeptidase with thrombospondin type 1 motif 3)
- EPHX2 (epoxide hydrolase 2)
- NPY (neuropeptide Y)
- SPSB1 (splA/ryanodine receptor domain and SOCS box containing 1)
- ATPSCKMT (ATP synthase c subunit lysine N-methyltransferase)
- ATXN7L1 (ataxin 7 like 1)
- WSB1 (WD repeat and SOCS box containing 1)
- MPZL2 (myelin protein zero like 2)
- ADGRE1 (adhesion G protein-coupled receptor E1)
- PROM1 (prominin 1)
- PLPPR5 (phospholipid phosphatase related 5)
- ZNF98 (zinc finger protein 98)
- RWDD3 (RWD domain containing 3)
- BOC (BOC cell adhesion associated, oncogene regulated)
- SIDT1 (SID1 transmembrane family member 1)
- LZTS1 (leucine zipper tumor suppressor 1)
- NT5DC1 (5'-nucleotidase domain containing 1)
- LPAR3 (lysophosphatidic acid receptor 3)
- ABCB5 (ATP binding cassette subfamily B member 5)
- PHTF2 (putative homeodomain transcription factor 2)
- TNFRSF6B (TNF receptor superfamily member 6b)
- NFASC (neurofascin)
- ELF4 (E74 like ETS transcription factor 4)
- PCDH9 (protocadherin 9)
- SGK1 (serum/glucocorticoid regulated kinase 1)
- MMP16 (matrix metallopeptidase 16)
- EXOC2 (exocyst complex component 2)
- CTNNA3 (catenin alpha 3)
- FZD1 (frizzled class receptor 1)
- IL17D (interleukin 17D)
- ABRA (actin binding Rho activating protein)
- DYM (dymeclin)
- ANKRD12 (ankyrin repeat domain 12)
- CHST9 (carbohydrate sulfotransferase 9)
- SLC25A10 (solute carrier family 25 member 10)
- TGFBR2 (transforming growth factor beta receptor 2)
- WWOX (WW domain containing oxidoreductase)
- MAP3K7CL (MAP3K7 C-terminal like)
- KRT8P11 (keratin 8 pseudogene 11)
- SCN9A (sodium voltage-gated channel alpha subunit 9)
- ZNF804B (zinc finger protein 804B)
- MYO16 (myosin XVI)
- MPPED2 (metallophosphoesterase domain containing 2)
- MTMR4 (myotubularin related protein 4)
- APBB2 (amyloid beta precursor protein binding family B member 2)
- ISL1 (ISL LIM homeobox 1)
- LIN7A (lin-7 cell polarity scaffold A)
